MINPP1
Homo sapiens, miEAA, miRTarBase mature

microRNAs (5):
- hsa-miR-340-5p
- hsa-miR-1-3p
- hsa-miR-4670-3p
- hsa-miR-454-5p
- hsa-miR-374b-5p
